microRNA set: Diabetes Complications
Species: Homo sapiens
Database: miEAA, MNDR precursor

microRNAs (141):
hsa-let-7a-1, hsa-let-7a-2, hsa-let-7a-3, hsa-let-7f-1, hsa-let-7f-2, hsa-mir-1-1, hsa-mir-1-2, hsa-mir-101-1, hsa-mir-101-2, hsa-mir-103a-1, hsa-mir-103a-2, hsa-mir-103b-1, hsa-mir-103b-2, hsa-mir-105-1, hsa-mir-105-2, hsa-mir-1184-1, hsa-mir-1233-1, hsa-mir-1233-2, hsa-mir-124-1, hsa-mir-124-2, hsa-mir-124-3, hsa-mir-125b-1, hsa-mir-125b-2, hsa-mir-128-1, hsa-mir-128-2,
hsa-mir-1285-1, hsa-mir-1285-2, hsa-mir-129-1, hsa-mir-129-2, hsa-mir-1302-1, hsa-mir-1302-2, hsa-mir-1302-3, hsa-mir-1302-4, hsa-mir-1302-5, hsa-mir-1302-6, hsa-mir-1302-7, hsa-mir-1302-8, hsa-mir-133a-1, hsa-mir-133a-2, hsa-mir-135a-1, hsa-mir-135a-2, hsa-mir-138-1, hsa-mir-138-2, hsa-mir-151a, hsa-mir-153-1, hsa-mir-153-2, hsa-mir-16-1, hsa-mir-16-2, hsa-mir-181a-1, hsa-mir-181a-2,
hsa-mir-181b-1, hsa-mir-181b-2, hsa-mir-194-1, hsa-mir-194-2, hsa-mir-196a-1, hsa-mir-196a-2, hsa-mir-1972-1, hsa-mir-199a-1, hsa-mir-199a-2, hsa-mir-19b-1, hsa-mir-19b-2, hsa-mir-203a, hsa-mir-218-1, hsa-mir-218-2, hsa-mir-24-1, hsa-mir-24-2, hsa-mir-26a-1, hsa-mir-26a-2, hsa-mir-29b-1, hsa-mir-29b-2, hsa-mir-30c-1, hsa-mir-30c-2, hsa-mir-3130-1, hsa-mir-3130-2, hsa-mir-3179-1,
hsa-mir-3179-2, hsa-mir-3179-3, hsa-mir-320b-1, hsa-mir-320b-2, hsa-mir-320c-1, hsa-mir-320c-2, hsa-mir-320d-1, hsa-mir-320d-2, hsa-mir-329-1, hsa-mir-329-2, hsa-mir-371a, hsa-mir-376a-1, hsa-mir-376a-2, hsa-mir-378d-1, hsa-mir-378d-2, hsa-mir-450a-1, hsa-mir-450a-2, hsa-mir-451a, hsa-mir-486-1, hsa-mir-509-1, hsa-mir-509-2, hsa-mir-509-3, hsa-mir-512-1, hsa-mir-512-2, hsa-mir-513a-1,
hsa-mir-513a-2, hsa-mir-514a-1, hsa-mir-514a-2, hsa-mir-514a-3, hsa-mir-515-1, hsa-mir-515-2, hsa-mir-516a-1, hsa-mir-516a-2, hsa-mir-516b-1, hsa-mir-516b-2, hsa-mir-518a-1, hsa-mir-518a-2, hsa-mir-519a-1, hsa-mir-519a-2, hsa-mir-521-1, hsa-mir-521-2, hsa-mir-526a-1, hsa-mir-526a-2, hsa-mir-548a-1, hsa-mir-548a-2, hsa-mir-548a-3, hsa-mir-548d-1, hsa-mir-548d-2, hsa-mir-550a-1, hsa-mir-550a-2,
hsa-mir-550a-3, hsa-mir-550b-1, hsa-mir-550b-2, hsa-mir-663a, hsa-mir-664a, hsa-mir-7-1, hsa-mir-7-2, hsa-mir-7-3, hsa-mir-9-1, hsa-mir-9-2, hsa-mir-9-3, hsa-mir-92a-1, hsa-mir-92a-2, hsa-mir-941-1, hsa-mir-941-3, hsa-mir-941-4
